# AC002398.13

Organism: Homo sapiens
Source: miEAA, NPInter mature

microRNAs (6):
hsa-miR-371a-3p, hsa-miR-379-3p, hsa-miR-212-5p, hsa-miR-299-3p, hsa-miR-876-5p, hsa-miR-296-3p
